Gene set: blood vessel endothelial cell differentiation (GO:0060837)
Species: Danio rerio
Database: FishEnrichr library GO Biological Process GeneRIF
Set type: genes linked to the term through PubMed papers that mention both

Genes (12):
- rspo1 (R-spondin 1)
- tgfb3 (transforming growth factor, beta 3)
- wnt16 (wingless-type MMTV integration site family, member 16)
- dre-mir-9-1 (microRNA 9-1)
- flt1 (fms related receptor tyrosine kinase 1)
- reck (reversion-inducing-cysteine-rich protein with kazal motifs)
- vegfaa (vascular endothelial growth factor Aa)
- tgfb1b (transforming growth factor, beta 1b)
- etsrp (ETS1-related protein)
- isl2a (ISL LIM homeobox 2a)
- npas4l (neuronal PAS domain protein 4 like)
- tgfb1a (transforming growth factor, beta 1a)
